Phenotype: Hypoproteinemia
Species: Homo sapiens
Database: Human Phenotype Ontology gene annotations
Description: A decreased concentration of protein in the blood.
Identifier: HP:0003075
Synonyms: Decreased protein levels in blood
Parent terms: is a Abnormal circulating protein concentration

Genes with this phenotype in their diseases (18):
- ACADVL (acyl-CoA dehydrogenase very long chain): Very long chain acyl-CoA dehydrogenase deficiency (ORPHA:26793, very rare)
- ALB (albumin): Congenital analbuminemia (ORPHA:86816, frequent)
- B2M (beta-2-microglobulin): hypoproteinemia, hypercatabolic (OMIM:241600, 2/2)
- CD55 (CD55 molecule (Cromer blood group)): protein-losing enteropathy (OMIM:226300)
- DCLRE1C (DNA cross-link repair 1C): Omenn syndrome (OMIM:603554)
- DPAGT1 (dolichyl-phosphate N-acetylglucosaminephosphotransferase 1): DPAGT1-congenital disorder of glycosylation (OMIM:608093, occasional)
- FOCAD (focadhesin): liver disease, severe congenital (OMIM:619991, 1/14)
- LAMB2 (laminin subunit beta 2): Pierson syndrome (OMIM:609049)
- LYST (lysosomal trafficking regulator): Chédiak-Higashi syndrome (ORPHA:167, occasional)
- NOS1AP (nitric oxide synthase 1 adaptor protein): nephrotic syndrome, type 22 (OMIM:619155, 2/2)
- NPHS1 (NPHS1 adhesion molecule, nephrin): congenital nephrotic syndrome, Finnish type (OMIM:256300, 3/3)
- PRF1 (perforin 1): familial hemophagocytic lymphohistiocytosis 2 (OMIM:603553)
- RAG1 (recombination activating 1): Omenn syndrome (OMIM:603554)
- RAG2 (recombination activating 2): Omenn syndrome (OMIM:603554)
- RBCK1 (RANBP2-type and C3HC4-type zinc finger containing 1): polyglucosan body myopathy 1 with or without immunodeficiency (OMIM:615895, 1/3)
- SLC25A13 (solute carrier family 25 member 13): Citrullinemia type II (ORPHA:247585, frequent)
- TMPRSS15 (transmembrane serine protease 15): congenital enteropathy due to enteropeptidase deficiency (OMIM:226200)
- UBR1 (ubiquitin protein ligase E3 component n-recognin 1): Johanson-Blizzard syndrome (ORPHA:2315, frequent)
